Organism: Macaca mulatta
Source: Gene Ontology annotations
Aspect: biological process
Evidence codes: IEA electronic annotation

Genes annotated directly (2):
- HYAL3 (hyaluronidase 3): involved in, IEA
- AMH (anti-Mullerian hormone): involved in, IEA

GO term: negative regulation of ovarian follicle development
Any process that stops, prevents or reduces the frequency, rate or extent of ovarian follicle development.
Identifier: GO:2000355
Parent terms: is a negative regulation of developmental process; is a regulation of ovarian follicle development
Regulates: negatively regulates ovarian follicle development
